# MFSD4

Organism: Homo sapiens
Source: Enrichr library BioPlex 2017
Set type: proteins that physically interact with the named protein or belong to its complex
Resource: http://bioplex.hms.harvard.edu/

Genes (12):
- ABHD17B (abhydrolase domain containing 17B, depalmitoylase)
- APOB (apolipoprotein B)
- ATP11C (ATPase phospholipid transporting 11C (ATP11C blood group))
- CYSTM1 (cysteine rich transmembrane module containing 1)
- DMAC2L (distal membrane arm assembly component 2 like)
- GK (glycerol kinase)
- GOLGA7 (golgin A7)
- HIP1R (huntingtin interacting protein 1 related)
- LGALS3 (galectin 3)
- SLC25A24 (solute carrier family 25 member 24)
- SLC7A2 (solute carrier family 7 member 2)
- SMAP2 (small ArfGAP2)
